# cellular response to epidermal growth factor stimulus

Organism: Xenopus laevis
Source: Gene Ontology annotations
Aspect: biological process
Evidence codes: IEA electronic annotation; ISS sequence or structural similarity

Any process that results in a change in state or activity of a cell (in terms of movement, secretion, enzyme production, gene expression, etc.) as a result of an epidermal growth factor stimulus.

Genes annotated directly: acts upstream of or within, IEA (5):
- dusp3.L (dual specificity phosphatase 3 L homeolog)
- pde8a.L (phosphodiesterase 8A L homeolog)
- pde8a.S (phosphodiesterase 8A S homeolog)
- syap1.L (synapse associated protein 1 L homeolog)
- syap1.S (synapse associated protein 1 S homeolog)

Genes annotated directly: acts upstream of or within, ISS (4):
- zfp36l2.L (ZFP36 ring finger protein-like 2 L homeolog)
- zfp36l2.S (ZFP36 ring finger protein-like 2 S homeolog)
- akt1.S (AKT serine/threonine kinase 1 S homeolog)
- garem1.S (GRB2 associated regulator of MAPK1 subtype 1 S homeolog)

Identifier: GO:0071364
Synonyms: cellular response to EGF stimulus
Parent terms: is a response to epidermal growth factor; is a cellular response to growth factor stimulus
